Disease: inflammatory bowel disease 14
Species: Danio rerio
Database: Alliance of Genome Resources disease annotations
Description: An inflammatory bowel disease that has material basis in variation in the IRF5 gene on chromosome 7q32.
Identifier: DOID:0110895
Synonyms: IBD14
Parent terms: is a monogenic disease; is a inflammatory bowel disease
Evidence codes: IEA electronic annotation

Associated genes (1):
- irf5 (interferon regulatory factor 5): implicated via orthology, IEA based on IRF5 (Hsa)
